Organism: Sus scrofa
Source: Gene Ontology annotations
Aspect: molecular function
Evidence codes: IEA electronic annotation; ISS sequence or structural similarity

Genes annotated directly (1):
- AK1: enables, ISS; IEA

GO term: dAMP kinase activity
Catalysis of the reaction: dAMP + ATP = dADP + ADP.
Identifier: GO:0047506
Synonyms: (deoxy)adenylate kinase activity
Parent terms: is a deoxynucleoside phosphate kinase activity, ATP as phosphate donor
